Organism: Bos taurus
Source: Gene Ontology annotations
Aspect: molecular function
Evidence codes: IEA electronic annotation

Genes annotated directly (2):
- MMD2 (monocyte to macrophage differentiation associated 2): enables, IEA
- PRF1 (perforin 1): enables, IEA

GO term: pore-forming activity
An activity in which a protein is inserted into the membrane of another cell where it forms transmembrane pores. Pores disrupts the integrity of the cell membrane, resulting in deregulated ion homeostasis, cellular dysfunction, and can result in cell death.
Identifier: GO:0140911
Synonyms: pore forming activity
Parent terms: is a molecular_function
